skeletal muscle contraction
Danio rerio, Gene Ontology annotations

A process in which force is generated within skeletal muscle tissue, resulting in a change in muscle geometry. Force generation involves a chemo-mechanical energy conversion step that is carried out by the actin/myosin complex activity, which generates force through ATP hydrolysis. In the skeletal muscle, the muscle contraction takes advantage of an ordered sarcomeric structure and in most cases it is under voluntary control.

Identifier: GO:0003009
Parent terms: is a striated muscle contraction; part of musculoskeletal movement
Child terms with annotated genes: voluntary skeletal muscle contraction (1)
Aspect: biological process
Evidence codes: IBA biological aspect of ancestor; IMP mutant phenotype

Genes annotated directly (2):
- ryr1a (ryanodine receptor 1a (skeletal)): acts upstream of or within, IMP PMID:31383689
- stac3 (SH3 and cysteine rich domain 3): acts upstream of or within, IMP PMID:23736855 | involved in, IBA

Genes annotated directly: involved in, IBA (10):
chrna1, chrne, chrng, mb, stac, tcap, tnnc2.1, tnni1d, tnni2a.4, tnni2b.1

Further genes annotated to more specific terms (1):
synm
